# endochondral ossification (GO:0001958)

Organism: Homo sapiens
Source: miEAA, GO Annotations indirect mature

microRNAs (204):
hsa-miR-3153, hsa-miR-4639-3p, hsa-miR-600, hsa-miR-483-5p, hsa-miR-200b-3p, hsa-miR-7151-3p, hsa-miR-99a-5p, hsa-miR-6133, hsa-miR-1304-3p, hsa-miR-3175, hsa-miR-141-3p, hsa-miR-4796-3p, hsa-let-7i-5p, hsa-miR-203a-3p, hsa-miR-6715b-3p, hsa-miR-26b-5p, hsa-miR-671-5p, hsa-miR-200a-3p, hsa-miR-367-5p, hsa-miR-495-3p, hsa-miR-7844-5p, hsa-miR-504-3p, hsa-miR-326, hsa-miR-623, hsa-miR-4748,
hsa-miR-3664-5p, hsa-miR-887-5p, hsa-miR-125a-3p, hsa-miR-320b, hsa-miR-4779, hsa-miR-4782-3p, hsa-miR-219a-5p, hsa-miR-139-3p, hsa-miR-4764-5p, hsa-miR-548o-3p, hsa-miR-92a-3p, hsa-miR-8485, hsa-miR-7106-5p, hsa-miR-1207-5p, hsa-miR-27b-3p, hsa-miR-8064, hsa-miR-4269, hsa-miR-4668-5p, hsa-miR-3154, hsa-miR-6856-5p, hsa-miR-500b-3p, hsa-miR-4423-5p, hsa-miR-512-5p, hsa-miR-6513-5p, hsa-miR-1301-3p,
hsa-miR-3136-5p, hsa-miR-561-3p, hsa-miR-31-5p, hsa-miR-3652, hsa-miR-7856-5p, hsa-miR-193b-3p, hsa-miR-3609, hsa-miR-6808-5p, hsa-miR-4513, hsa-miR-6875-5p, hsa-miR-4477a, hsa-miR-211-5p, hsa-miR-6835-3p, hsa-miR-24-3p, hsa-miR-6794-3p, hsa-miR-6766-3p, hsa-miR-4301, hsa-miR-1323, hsa-miR-6849-3p, hsa-miR-204-5p, hsa-miR-103a-3p, hsa-miR-3135b, hsa-miR-6516-5p, hsa-miR-7515, hsa-miR-4477b,
hsa-miR-4510, hsa-miR-374a-5p, hsa-miR-6127, hsa-miR-4433b-5p, hsa-miR-6758-3p, hsa-miR-3910, hsa-miR-223-5p, hsa-miR-877-5p, hsa-miR-6893-5p, hsa-miR-6834-5p, hsa-miR-1226-5p, hsa-miR-6129, hsa-miR-302b-5p, hsa-miR-744-3p, hsa-miR-23a-3p, hsa-miR-6796-3p, hsa-miR-378a-3p, hsa-miR-8059, hsa-miR-548j-3p, hsa-miR-329-5p, hsa-miR-548ah-5p, hsa-miR-124-3p, hsa-miR-6895-5p, hsa-miR-3913-5p, hsa-miR-21-5p,
hsa-miR-1267, hsa-miR-548x-3p, hsa-miR-6758-5p, hsa-miR-605-3p, hsa-miR-500a-5p, hsa-miR-106b-5p, hsa-miR-526b-3p, hsa-miR-17-5p, hsa-miR-6822-5p, hsa-miR-943, hsa-miR-607, hsa-miR-93-5p, hsa-miR-20a-5p, hsa-miR-506-3p, hsa-miR-548aq-3p, hsa-miR-6857-3p, hsa-miR-940, hsa-miR-6734-5p, hsa-miR-374b-5p, hsa-miR-6830-5p, hsa-miR-135b-5p, hsa-miR-548ae-3p, hsa-miR-3944-5p, hsa-miR-5047, hsa-miR-552-3p,
hsa-miR-1236-3p, hsa-miR-6733-5p, hsa-miR-6501-5p, hsa-miR-519d-3p, hsa-miR-4763-3p, hsa-miR-7156-3p, hsa-miR-548e-5p, hsa-miR-6750-5p, hsa-miR-6832-3p, hsa-miR-6823-3p, hsa-miR-184, hsa-miR-138-5p, hsa-miR-765, hsa-miR-4746-3p, hsa-miR-302d-5p, hsa-miR-4464, hsa-miR-4439, hsa-miR-106a-5p, hsa-miR-6783-5p, hsa-let-7b-5p, hsa-miR-2114-3p, hsa-miR-20b-5p, hsa-miR-122-5p, hsa-miR-5006-3p, hsa-miR-214-3p,
hsa-miR-3122, hsa-miR-548aj-3p, hsa-miR-499a-3p, hsa-miR-324-5p, hsa-miR-302c-5p, hsa-miR-152-3p, hsa-miR-107, hsa-miR-548ah-3p, hsa-miR-450a-1-3p, hsa-miR-6809-5p, hsa-miR-4742-5p, hsa-miR-335-5p, hsa-miR-4446-5p, hsa-miR-200a-5p, hsa-miR-4430, hsa-miR-6772-3p, hsa-miR-4471, hsa-miR-6757-5p, hsa-miR-6844, hsa-miR-223-3p, hsa-miR-3714, hsa-miR-6855-3p, hsa-miR-205-5p, hsa-let-7c-5p, hsa-miR-548at-5p,
hsa-miR-4790-3p, hsa-miR-200c-3p, hsa-miR-4514, hsa-miR-5688, hsa-miR-548am-3p, hsa-miR-3156-3p, hsa-miR-1292-5p, hsa-miR-639, hsa-miR-8063, hsa-miR-6715b-5p, hsa-miR-133b, hsa-miR-4755-5p, hsa-miR-200b-5p, hsa-miR-532-3p, hsa-miR-4692, hsa-miR-4646-3p, hsa-miR-455-3p, hsa-miR-429, hsa-miR-3126-5p, hsa-miR-423-5p, hsa-miR-425-5p, hsa-miR-100-5p, hsa-miR-501-5p, hsa-miR-6130, hsa-miR-3185,
hsa-miR-1182, hsa-miR-6739-5p, hsa-miR-4698, hsa-miR-32-3p
